Organism: Homo sapiens
Source: ChEA3 tissue library, upper GI
Content: genes co-expressed with the factor in samples of this tissue

Co-expressed genes (300):
RP11-644F5.17, AC008280.1, RPL7P31, CTD-2528L19.3, PPIAP11, RP11-218F4.2, OTX2, KIF4B, ID2, RBMX2P5, HNRNPCP1, PFN4, RP13-1032I1.10, AC093716.1, CCN2, AC004692.5, RPS3AP43, RPS29P6, RPL7P10, RP11-278C7.1, SUMO2P17, RP11-113A11.1, OR6R2P, CH17-296N19.1, PIWIL1,
ZNF491, DEFB108B, OR13A1, AC079767.3, PLA2G1B, SAP18P2, RP1-39G22.4, DAZL, ADAMTS7P1, TRARG1, USP2, CSMD2, DLGAP5, IGLL3P, AL022344.2, RP11-672F9.1, RPL36P4, RP3-399J4.4, SNRPEP2, GLYATL1P2, TRIM55, RPS15AP38, ADAM2, PMS2P7, CACNG6,
RP11-369G6.2, PDLIM1P4, AC124312.1, SAXO1, RAD51AP1, CMTM1, SCLT1, RP11-90P5.1, RP11-616K22.1, ARHGAP19, ANKRD20A18P, TMEM150B, DIAPH3, RP11-402J6.3, CTA-351J1.1, MAGOHB, CTD-2535L24.2, TM4SF4, RP11-1134I14.2, CDKL3, PARS2, ESRRAP2, RP11-226L15.1, ITFG2, C22orf31,
HMGB2, TMEM151A, COMMD5, ITGA4, TNFAIP6, AC108938.5, RDM1, RAX, GAS2L3, RP11-255H23.2, GOLGA6A, FAM229A, CYP2J2, PNPLA5, GADD45B, CTB-95D12.1, OSBPL11, TAC3, SRFBP1, PMS2P5, SPC24, CTD-2116N17.1, ZNF354C, PRR13P5, RP11-548K23.11,
AC008065.1, RP11-603J24.9, PSRC1, SERPINB8, RP11-65B7.2, ANKRD20A4P, H1-3, TSEN15, QTMAN, RP11-329N22.2, RUMY1, ADAMTS6, RPL23AP19, ARR3, CH17-264B6.3, COQ2, MED23, NUF2, PPIP5K2, QSER1, ZNF597, SLC2A8, DCAF16, SNHG28, RP3-382I10.7,
DCP2, RP5-1118D24.2, SCN1A, METTL15P1, RPL23AP41, RP11-768G7.1, AKAP7, RP11-34P13.15, ID3, CDKN2C, RPL22L1, PHOSPHO2, PTMS, EME1, BIRC5, RP11-796G6.1, RPL21P23, STAC2, USP51, SH2D3C, ADPRH, AC243687.1, ZC3HC1, ANP32E, RPS24P13,
C21orf58, SLIT3, BARX1, RP11-452G18.2, AMBN, PARPBP, MIER1, TICRR, SGF29, AC087650.1, ZNF804A, DHX35, ZNF367, ZEB2P1, CYRIA, ETV2, ABCG2, NACA3P, UBE2Q2P2, SPESP1, LRR1, AC083873.4, SCAND3P1, HOXA2, BMPR2,
SLTM, TMEM203, H3P44, ERCC6, MAB21L1, RP3-375P9.2, BTD, AC018463.5, TMEM140, H4C3, PCCA, OVCH1, ASPM, RP5-966M1.6, UBE3D, TSPAN12, SOCS6, C2orf72, TOP2A, RPS28P7, RP11-331N16.1, AC004057.1, RPL13AP20, GPR20, SCARF2,
CH17-270A2.2, MEI1, ZFP2, ARL5B, DIRAS2, AHR, MITF, SLC25A42, ERMN, METTL4, FOXI3, RHOQ, AAAS, TMEM156, EXOC2, AC243945.1, ZSCAN26, ITFG1, INTS8, ZCCHC18, RBSN, GRM8, NRXN1, NOL4, FNIP1,
PIP5K1B, NES, MT2A, FABP5P15, SH3GL2, CTD-2651B20.4, RPEL1, CD47, CMSS1, TRMT11, CHADL, SNTG2, PVALB, BMS1P4, AGGF1P1, RP11-101P17.14, RP11-330C7.3, PROM1, NXPH2, NECTIN2, ZNF34, LRP12, TSPO2, SYCE2, CKS1B,
DNAJB4, PRSS42P, DNAJB6, ADAM28, LYPD4, CENPW, H2AZ2, TDRD3, LRRTM1, CCDC18, MARK1, SRSF7, RP11-11M20.2, SPDL1, AMOT, HSP90AB3P, NUDT13, CTC-575D19.1, PTTG1, SLFN14, RP11-104G3.7, KNL1, BTBD6, C6orf15, COPS7B,
CDKAL1, CDC20, KYAT3, RP1-52D1.1, ANKRD6, OR10V3P, BTBD9, RUMY3, GRM5, PLA2G2D, HSP90B2P, MLX, RP11-236P24.1, HAAO, FCRL6, ZMYND11, LL0XNC01-131B10.2, RP1-292B18.1, CENPL, CENPA, TMEM70, R3HDML, ALDH16A1, CDCA2, BMP1

Transcription factor: ZNF582 (zinc finger protein 582)
